immunodeficiency 96
Caenorhabditis elegans, Alliance of Genome Resources disease annotations

A primary immunodeficiency disease that is characterized by onset of recurrent, usually viral, respiratory infections in infancy or early childhood and that has material basis in homozygous or compound heterozygous mutation in the LIG1 gene on chromosome 19q13.

Identifier: DOID:0061066
Synonyms: IMD96
Parent terms: is a autosomal recessive disease; is a primary immunodeficiency disease
Evidence codes: IEA electronic annotation

Associated genes (1):
- lig-1 (DNA ligase 1): implicated via orthology, IEA based on LIG1 (Hsa)
